Organism: Xenopus laevis
Source: Gene Ontology annotations
Aspect: molecular function
Evidence codes: IEA electronic annotation

Genes annotated directly: enables, IEA (4):
dbh.S pam.S moxd1.S pam.L

GO term: oxidoreductase activity, acting on paired donors, with incorporation or reduction of molecular oxygen, reduced ascorbate as one donor, and incorporation of one atom of oxygen
Catalysis of an oxidation-reduction (redox) reaction in which hydrogen or electrons are transferred from reduced ascorbate and one other donor, and one atom of oxygen is incorporated into one donor.
Identifier: GO:0016715
Parent terms: is a monooxygenase activity; is a oxidoreductase activity, acting on paired donors, with incorporation or reduction of molecular oxygen
Child terms with annotated genes: dopamine beta-monooxygenase activity (2); peptidylglycine monooxygenase activity (2)
